GO2000774 positive regulation of cellular senescence
Homo sapiens, miEAA, miRWalk GO mature

microRNAs (56):
- hsa-let-7a-5p
- hsa-let-7b
- hsa-let-7b-5p
- hsa-let-7c
- hsa-let-7c-5p
- hsa-let-7d-5p
- hsa-let-7e
- hsa-let-7e-5p
- hsa-let-7f-5p
- hsa-let-7g
- hsa-let-7g-5p
- hsa-miR-10b-5p
- hsa-miR-124-3p
- hsa-miR-125b-5p
- hsa-miR-128-3p
- hsa-miR-1301-3p
- hsa-miR-132-3p
- hsa-miR-138-5p
- hsa-miR-155-5p
- hsa-miR-16-5p
- hsa-miR-181a-5p
- hsa-miR-181b-5p
- hsa-miR-181c-5p
- hsa-miR-185-5p
- hsa-miR-18a-3p
- hsa-miR-192-5p
- hsa-miR-199a-5p
- hsa-miR-204-5p
- hsa-miR-215-5p
- hsa-miR-216a-5p
- hsa-miR-217-5p
- hsa-miR-222-3p
- hsa-miR-24-3p
- hsa-miR-26a-5p
- hsa-miR-296-3p
- hsa-miR-30c-5p
- hsa-miR-320a-3p
- hsa-miR-324-3p
- hsa-miR-331-3p
- hsa-miR-335-5p
- hsa-miR-34a-5p
- hsa-miR-34b-3p
- hsa-miR-34c-5p
- hsa-miR-370-3p
- hsa-miR-423-5p
- hsa-miR-449a
- hsa-miR-449b-5p
- hsa-miR-455-3p
- hsa-miR-615-3p
- hsa-miR-671-5p
- hsa-miR-744-5p
- hsa-miR-760
- hsa-miR-877-3p
- hsa-miR-877-5p
- hsa-miR-9-5p
- hsa-miR-98-5p
